# regulation of lipid storage

Organism: Mus musculus
Source: miEAA, miRPathDB GO Biological process mature

microRNAs (5):
- mmu-miR-463-3p
- mmu-miR-206-3p
- mmu-miR-378b
- mmu-miR-1a-3p
- mmu-miR-151-3p
